Organism: Homo sapiens
Source: miEAA, miRBase Seed family mature

microRNAs (1):
hsa-miR-6506-3p

microRNA set: CGUAUCA
